Damseh-Danson neurodevelopmental disorder
Homo sapiens, Alliance of Genome Resources disease annotations

An autosomal recessive intellectual developmental disability that is characterized by global developmental delay apparent from infancy and that has material basis in homozygous or compound heterozygous mutation in the SNX27 gene on chromosome 1q21.

Identifier: DOID:0051092
Synonyms: NEURODEVELOPMENTAL DISORDER WITH SEIZURES, ABSENT LANGUAGE, AND BEHAVIORAL ABNORMALITIES
Parent terms: is a autosomal recessive intellectual developmental disorder
Evidence codes: IAGP association of genotype and phenotype

Associated genes (1):
- SNX27 (sorting nexin 27): implicated, IAGP
